Gene list: Axonal Transport of Mitochondrion (GO:0019896)
Species: Homo sapiens
Database: Enrichr library GO Biological Process 2026
Set type: genes annotated to a Gene Ontology biological process
Resource: http://www.geneontology.org/

Genes (15):
ACTR10 ARMC10 ARMCX1 ARMCX2 ARMCX3 ARMCX6 HDAC6 HIF1A HSBP1 MAPT MGARP NEFL OPA1 SPAST SYBU
